Organism: Mus musculus
Source: miEAA, miRWalk GO mature

microRNAs (7):
- mmu-let-7d-5p
- mmu-miR-124-3p
- mmu-miR-19b-3p
- mmu-miR-24-3p
- mmu-miR-301b-3p
- mmu-miR-324-3p
- mmu-miR-9-5p

microRNA set: GO0001963 synaptic transmission dopaminergic
